histone H3K14 acetyltransferase activity
Drosophila melanogaster, Gene Ontology annotations

Catalysis of the reaction: acetyl-CoA + histone H3 L-lysine (position 14) = CoA + histone H3 N6-acetyl-L-lysine (position 14).

Identifier: GO:0036408
Synonyms: histone acetylase activity (H3-K14 specific); histone acetyltransferase activity (H3-K14 specific); histone H3-K14 acetyltransferase activity; histone lysine N-acetyltransferase activity (H3-K14 specific)
Parent terms: is a histone H3 acetyltransferase activity
Aspect: molecular function
Evidence codes: IDA direct assay

Genes annotated directly (2):
- Taf1 (TBP-associated factor 1): enables, IDA PMID:8980232
- Ada2b (transcriptional Adaptor 2b): contributes to, IDA PMID:15340070
